# utilization of carbon source: increased rate (xylose)

Organism: Saccharomyces cerevisiae S288C
Source: Saccharomyces Genome Database phenotype annotations

Genes whose perturbation gives this phenotype (5):
- HPM1 (protein-histidine N-methyltransferase): null, classical genetics, faster growth on xylose than wild type PMID:19061191
- NFG1 (Nfg1p): null, classical genetics, faster growth on xylose than wild type PMID:19061191
- RPA49 (DNA-directed RNA polymerase I subunit RPA49): null, classical genetics, faster growth on xylose than wild type PMID:19061191
- SOL3 (6-phosphogluconolactonase SOL3): overexpression, classical genetics, faster growth on xylose than wild type PMID:19061191
- TAL1 (sedoheptulose-7-phosphate:D-glyceraldehyde-3-phosphate transaldolase TAL1): overexpression, classical genetics, faster growth on xylose than wild type PMID:19061191

Parent terms: is a utilization of carbon source: increased rate
